# GOBP_CELL_FATE_DETERMINATION

Organism: Homo sapiens
Source: MSigDB 2026.2.Hs, GO biological process

cell fate determination

Members (21):
- CYP26B1 (cytochrome P450 family 26 subfamily B member 1)
- DLL1 (delta like canonical Notch ligand 1)
- DSCAML1 (DS cell adhesion molecule like 1)
- GATA3 (GATA binding protein 3)
- IFRD1 (interferon related developmental regulator 1)
- ISL1 (ISL LIM homeobox 1)
- JAG1 (jagged canonical Notch ligand 1)
- KLF4 (KLF transcription factor 4)
- MCL1 (MCL1 apoptosis regulator, BCL2 family member)
- MEF2C (myocyte enhancer factor 2C)
- MESP1 (mesoderm posterior bHLH transcription factor 1)
- NOTCH2 (notch receptor 2)
- NOTCH4 (notch receptor 4)
- NTF4 (neurotrophin 4)
- PAX2 (paired box 2)
- POU5F1 (POU class 5 homeobox 1)
- POU6F2 (POU class 6 homeobox 2)
- SOX17 (SRY-box transcription factor 17)
- TBX2 (T-box transcription factor 2)
- TNXB (tenascin XB)
- TRIM15 (tripartite motif containing 15)

Exact source: GO:0001709
